Organism: Homo sapiens
Source: Alliance of Genome Resources disease annotations
Evidence codes: IAGP association of genotype and phenotype; IEA electronic annotation

Associated genes (2):
- FOXP3 (forkhead box P3): implicated, IAGP PMID:11137992; IAGP | implicated via orthology, IEA based on Foxp3 (Mmu)
- DOCK8 (dedicator of cytokinesis 8): implicated, IAGP PMID:29058101

Disease: immune dysregulation-polyendocrinopathy-enteropathy-X-linked syndrome
An autoimmune disease that is characterized by onset in infancy of refractory diarrhea, endocrinopathies, type 1 diabetes mellitus, and dermatitis that has material basis in X-linked recessive mutation in the forkhead box P3 (FOXP3) gene on chromosome Xp11.
Identifier: DOID:0090110
Synonyms: autoimmune enteropathy type 1; autoimmunity-immunodeficiency syndrome, X-linked; Diabetes Mellitus, Congenital Insulin-Dependent, with Fatal Secretory Diarrhea; Diarrhea, Polyendocrinopathy, Fatal Infection Syndrome, X-Linked; DMSD; Enteropathy, Autoimmune, with Hemolytic Anemia and Polyendocrinopathy
Parent terms: is a secretory diarrhea; is a X-linked recessive disease; is a syndrome; is a autoimmune disease; is a type 1 diabetes mellitus
